# cellular response to gonadotropin stimulus

Organism: Homo sapiens
Source: Harmonizome dataset GO Biological Process Annotations 2015
Set type: biological process

Any process that results in a change in state or activity of a cell (in terms of movement, secretion, enzyme production, gene expression, etc.) as a result of a gonadotropin stimulus. (Gene Ontology, GO_0071371)

Genes (18):
LHCGR, SLC5A5, EGR1, GATA6, INHBA, EGR3, GATA4, HMGCS1, EGR4, NSMF, CYP11A1, POR, CYP17A1, EGR2, NOTCH1, PAX8, WT1, STAR

Link: http://amigo.geneontology.org/amigo/term/GO:0071371
